Gene set: PMC6996360-HEP4-4-219-s001.xlsx-M2 JV-up-Ensembl Gene Name
Species: Homo sapiens
Database: Enrichr library Rummagene signatures
Study: PMC6996360
Set type: gene sets mined from supplementary tables of open-access papers
Resource: https://rummagene.com/

Labelled up (247):
AADACL4, ABCB11, ABCB6, ABCF2, ABCF2-H2BK1, ABLIM1, ACAA2, ACE, ACOT11, ACSBG2, ACSS2, ADGRL2, ADHFE1, ADSS2, AIF1L, AKAP12, ALDH5A1, AMY1A, AMY1B, AMY1C, AMY2A, AMY2B, ANAPC13, ANTXR2, ARG1,
ARL1, ASPDH, ATP1B3, ATP7A, ATP7B, BCO2, BMS1, BTBD10, C4BPA, CALM3, CALR, CAPN3, CASP8, CD36, CFAP298, CILK1, CLIC1, CMAS, CMTM7, CMTM8, CPA1, CPT1A, CRELD2, CSF3R, CYP51A1,
DAPK1, DCAF11, DHCR24, DHRS9, DNAJB11, DNASE1L2, DNASE1L3, DOCK2, DPF2, DPT, EBPL, ECI1, EDEM1, EIF4E2, ELOVL5, ENDOU, EPAS1, EPN2, EPPK1, ERLEC1, ETHE1, EXT1, EXT2, EXTL1, FABP3,
FAM107B, FARP2, FERMT1, FICD, FST, GALNT2, GCH1, GCNT4, GGPS1, GLUL, GMPPA, GMPPB, HADH, HARS2, HELZ2, HEPACAM2, HEXIM1, HIP1, HMCN1, HMGCR, HMOX2, HR, HSD17B7, HSD3B7, HSP90B1,
HSP90B2P, HSPA5, ICMT, IFI30, IFI35, IRS1, ISYNA1, ITGAV, KANK1, KIFC2, LAPTM4A, LNX2, LSS, LTBP4, LYG2, MANF, MAPK14, MAPK8IP1, MCM5, MET, METTL2A, METTL2B, MLXIPL, MMP19, MSMO1,
MYO10, NAGK, NAP1L3, NFIL3, NFKB2, NQO2, NSDHL, NT5DC2, NUP210L, OCLN, OSGIN1, OXCT1, OXNAD1, PALM, PARN, PARP9, PCDH15, PCK2, PCNA, PDIA4, PDIA6, PELI2, PIK3C2A, PIK3CB, PIK3CD,
PLD4, PLEKHA2, PLEKHH1, PLS1, PLXND1, POMT2, POR, PPT2, PRIM1, PRKG2, PSMC5, PSMD1, PTPN1, PTPN3, PTPRB, RAD50, RBBP7, RDH12, RELA, RETSAT, RHBDF1, RHBDL2, RIPK3, RMDN2, RNF111,
RNF115, RNF157, RNF24, RRP7A, RRP7BP, SAA1, SAA2, SAE1, SC5D, SCARB2, SEC23B, SEMA3C, SEMA3F, SEMA4B, SH3BP4, SIDT2, SIGMAR1, SIL1, SLC16A8, SLC23A2, SLC35B1, SLC35E2A, SLC35E2B, SLC35G1, SLC38A6,
SLC39A14, SLC7A11, SMARCA5, SMARCAD1, SMC4, SMCHD1, SMOX, SNAP23, SORCS2, SPAG4, SPATS2L, SPSB2, SQLE, SQSTM1, SRA1, SRP14, STAM2, STARD10, STEEP1, SULT2A1, TAOK2, TBC1D5, TBCB, TENT5A, TGM2,
TINAGL1, TM2D2, TMEM184B, TNFRSF11B, TRAM1L1, TRANK1, TSPAN17, TSPAN18, TXNDC5, UBA5, UCP1, VASN, VCP, VIL1, WBP2, YME1L1, ZBTB16, ZFAND2A, ZFAND6, ZFPL1, ZMYND19, ZYG11A
